Gene list: brainstem
Species: Danio rerio
Database: FishEnrichr library Anatomy GeneRIF
Set type: genes linked to the term through PubMed papers that mention both

Genes (35):
- 192346
- adcyap1a (adenylate cyclase activating polypeptide 1a)
- canx (calnexin)
- cart4 (cocaine- and amphetamine-regulated transcript 4)
- cnr1 (cannabinoid receptor 1)
- col4a5 (collagen type IV alpha 5 chain)
- col4a6 (collagen, type IV, alpha 6)
- csrp1a (cysteine and glycine rich protein 1a)
- etv5b (ETS variant transcription factor 5b)
- fgf1a (fibroblast growth factor 1a)
- galr2b (galanin receptor 2b)
- gpr151 (G protein-coupled receptor 151)
- grid2 (glutamate ionotropic receptor delta type subunit 2)
- hey1 (hes related family bHLH transcription factor with YRPW motif 1)
- hoxb1a (homeobox B1a)
- kiss1 (KiSS-1 metastasis suppressor)
- lmx1bb (LIM homeobox transcription factor 1, beta b)
- mir133b (microRNA 133b)
- notch3 (notch receptor 3)
- nr4a2b (nuclear receptor subfamily 4, group A, member 2b)
- phox2bb (paired like homeobox 2Bb)
- pitx3 (paired-like homeodomain 3)
- ppp1r14aa (protein phosphatase 1, regulatory (inhibitor) subunit 14Aa)
- prune2 (prune homolog 2 with BCH domain)
- rac3b (Rac family small GTPase 3b)
- rfng (RFNG O-fucosylpeptide 3-beta-N-acetylglucosaminyltransferase)
- robo3 (roundabout, axon guidance receptor, homolog 3 (Drosophila))
- sgca (sarcoglycan, alpha)
- slc6a5 (solute carrier family 6 member 5)
- smad3a (SMAD family member 3a)
- smad3b (SMAD family member 3b)
- tfap2a (transcription factor AP-2 alpha)
- tph2 (tryptophan hydroxylase 2 (tryptophan 5-monooxygenase))
- valopa (vertebrate ancient long opsin a)
- vipr2 (vasoactive intestinal peptide receptor 2)
